# negative regulation of dephosphorylation (GO:0035305)

Organism: Caenorhabditis elegans
Source: WormEnrichr library GO Biological Process AutoRIF Predicted zscore
Set type: genes predicted for the term from their co-expression with genes already linked to it

Genes (200):
abi-1, acs-13, apx-1, ari-1.4, B0432.8, C01F1.6, C01G8.1, C04B4.2, C06A1.4, C08F8.3, C27C12.3, C27D9.1, C49F5.6, C50B6.3, C50E3.11, C50E3.5, cbd-1, cdc-25.1, cdc-48.1, cec-10, ced-3, cey-2, cey-3, cgh-1, chin-1,
chs-1, cpar-1, cpb-3, cpg-1, cpg-2, cpna-3, cyb-2.1, cyb-2.2, cye-1, D1044.6, dab-1, daf-18, deps-1, dgtr-1, egg-1, egg-2, egg-3, egg-6, ekl-7, ent-5, era-1, F02E8.4, F19B10.5, F23D12.2, F26G1.1,
F31F6.1, F31F6.2, F31F6.3, F41G3.6, F43D2.2, F55A11.7, F55A12.5, F56C9.10, F56C9.3, F56C9.6, F57A10.4, fem-3, fsn-1, gex-5, gfat-2, gla-3, gld-1, gld-3, gldi-5, gln-5, glp-1, gls-1, gpd-1, gpd-4, gras-1,
gyg-2, hcp-3, hmg-12, hmg-20, hop-1, hpo-40, hrde-1, htp-1, hxk-1, icp-1, ifet-1, ima-1, ima-2, ing-3, inx-22, K06B9.2, K09E3.7, K12D12.5, kca-1, kin-4, klp-15, klp-16, klp-18, klp-7, lat-1,
let-99, lotr-1, maph-1.2, maph-1.3, marc-3, meg-1, meg-2, meg-4, memi-1, memi-2, memi-3, mex-1, mex-5, mex-6, mig-5, mina-1, mip-1, mip-2, mre-11, mrp-4, neg-1, nemp-1, nos-1, npp-9, nse-1,
num-1, oma-2, ooc-3, oops-1, orc-1, osta-3, par-3, perm-1, pgap-1, picc-1, pie-1, pisy-1, plk-1, pos-1, pph-4.2, ptr-2, puf-10, puf-11, puf-3, puf-5, puf-6, puf-7, pup-2, R04D3.3, R74.8,
rcor-1, rde-3, rga-3, rme-2, rnp-8, rskn-1, samp-1, set-14, set-9, sip-1, skr-17, snpc-1.2, spn-4, sqv-5, srdf-3, sun-1, sup-17, T01C3.3, T11G6.5, T13F2.6, T22D1.5, T24D1.3, tbp-1, tcab-1, tdc-1,
tdpt-1, tmem-39, tpxl-1, trcs-1, trcs-2, tric-1B.2, unc-71, usip-1, W03C9.2, W05F2.3, W06B4.1, wago-1, wago-4, wdr-20, wdr-5.3, wee-1.3, xnd-1, Y54F10AM.11, Y57A10A.31, zhp-4, zif-1, zipt-7.1, ZK616.5, zwl-1, zyg-11
